SFXN2
Homo sapiens, miEAA, miRTarBase mature

microRNAs (16):
- hsa-miR-6516-5p
- hsa-miR-1910-3p
- hsa-miR-1292-3p
- hsa-miR-6511a-5p
- hsa-miR-193b-3p
- hsa-miR-650
- hsa-miR-3612
- hsa-miR-132-3p
- hsa-miR-4537
- hsa-miR-128-3p
- hsa-miR-1827
- hsa-miR-4695-5p
- hsa-miR-455-3p
- hsa-miR-4252
- hsa-miR-6499-3p
- hsa-miR-665
